Organism: Homo sapiens
Source: Human Protein Atlas (part 1 of 2)

Genes (757):
- ABAT: (group enriched, 961558257.8 Intensity)
- ABCA2: (cell type enhanced, 6358309.1 Intensity)
- ABCC8 (ATP binding cassette subfamily C member 8): (cell type enriched, 16431930.3 Intensity)
- ABCD4: (cell type enhanced, 2230160.3 Intensity)
- ABHD12: (cell type enhanced, 31584214.2 Intensity)
- ABHD13: (group enriched, 546534.9 Intensity)
- ABHD15: (group enriched, 1949414.5 Intensity)
- ACP2: (cell type enhanced, 15378005.4 Intensity)
- ACSM6: (group enriched, 123166.7 Intensity)
- ACVR1C (activin A receptor type 1C): (cell type enriched, 6951.0 Intensity)
- ADAM12: (cell type enriched, 35933.6 Intensity)
- ADAM7: (group enriched, 2204665.6 Intensity)
- ADAMTS2: (cell type enriched, 458741.3 Intensity)
- ADAMTSL2: (cell type enriched, 161605.6 Intensity)
- ADGRA2: (cell type enriched, 2523389.7 Intensity)
- AGA (aspartylglucosaminidase): (cell type enhanced, 4890146.3 Intensity)
- AHCYL2: (cell type enhanced, 4313667.9 Intensity)
- AHR: (cell type enhanced, 673253.5 Intensity)
- ALAS1 (5'-aminolevulinate synthase 1): (group enriched, 1159165.5 Intensity)
- ALDH18A1: (group enriched, 152024337.2 Intensity)
- ALDH1A1: (cell type enhanced, 1846472738.2 Intensity)
- ALG2: (group enriched, 34063218.5 Intensity)
- ALG3: (group enriched, 2390838.0 Intensity)
- ALG6: (cell type enhanced, 8978447.7 Intensity)
- ALG9: (group enriched, 6851043.0 Intensity)
- AMN1 (antagonist of mitotic exit network 1 homolog): (cell type enhanced, 843074.8 Intensity)
- AMY2A: (group enriched, 4284903528.8 Intensity)
- AMY2B: (group enriched, 211558876.5 Intensity)
- ANGPTL1: (group enriched, 40778.4 Intensity)
- ANKH: (cell type enhanced, 5675914.0 Intensity)
- ANKRD30B: (cell type enriched, 2926702.4 Intensity)
- ANXA4: (group enriched, 1462232285.7 Intensity)
- ANXA5: (cell type enhanced, 1348640721.2 Intensity)
- AP3S2: (cell type enhanced, 2019051.7 Intensity)
- APBB2: (group enriched, 611835.1 Intensity)
- APC: (cell type enhanced, 78954.7 Intensity)
- APCDD1L: (group enriched, 245639.8 Intensity)
- APLP1: (group enriched, 5005199.0 Intensity)
- ARFRP1: (group enriched, 3138981.2 Intensity)
- ARHGAP23: (group enriched, 40158465.8 Intensity)
- ARHGEF15: (group enriched, 580005.0 Intensity)
- ARL10: (group enriched, 380545.3 Intensity)
- ARMCX4: (group enriched, 158819.5 Intensity)
- ARSA (arylsulfatase A): (cell type enhanced, 6594994.3 Intensity)
- ARSL (arylsulfatase L): (group enriched, 29422540.6 Intensity)
- ASAH1: (cell type enhanced, 286854086.7 Intensity)
- ASDURF: (cell type enriched, 5346363.5 Intensity)
- ASNS: (group enriched, 26226562.7 Intensity)
- ASPN: (cell type enriched, 57824635.7 Intensity)
- ATF6: (cell type enriched, 1857275.4 Intensity)
- ATP6AP1: (cell type enhanced, 76790904.4 Intensity)
- ATP6AP2: (cell type enhanced, 11089032.4 Intensity)
- ATP8B1: (group enriched, 7220862.0 Intensity)
- ATP9A (ATPase phospholipid transporting 9A): (group enriched, 35662537.1 Intensity)
- ATRN: (cell type enhanced, 2937644.9 Intensity)
- ATXN1L (ataxin 1 like): (cell type enhanced, 1425051.5 Intensity)
- B3GALT4: (cell type enriched, 4513.1 Intensity)
- B3GAT3: (cell type enhanced, 13655328.5 Intensity)
- B3GNT7: (group enriched, 2207123.3 Intensity)
- B3GNT9: (cell type enriched, 271272.3 Intensity)
- B4GALNT3: (group enriched, 1072197.5 Intensity)
- B4GALT2 (beta-1,4-galactosyltransferase 2): (group enriched, 4727739.6 Intensity)
- B4GALT4: (group enriched, 1719130.7 Intensity)
- BACE1: (group enriched, 1151074.1 Intensity)
- BACE2: (group enriched, 21580.6 Intensity)
- BANF2: (cell type enriched, 479645.7 Intensity)
- BAX: (cell type enhanced, 14300246.1 Intensity)
- BBS4: (cell type enhanced, 5277737.1 Intensity)
- BCAT1: (group enriched, 65047630.9 Intensity)
- BCAT2: (cell type enhanced, 132630618.6 Intensity)
- BCL2L15: (group enriched, 556843.7 Intensity)
- BFAR: (cell type enriched, 4571.9 Intensity)
- BMP5: (cell type enriched, 40790.6 Intensity)
- BORCS5: (cell type enhanced, 1445330.0 Intensity)
- BPNT2 (3'(2'), 5'-bisphosphate nucleotidase 2): (cell type enhanced, 15520459.6 Intensity)
- C1GALT1: (cell type enhanced, 681978.5 Intensity)
- C1GALT1C1: (cell type enhanced, 3335854.4 Intensity)
- C1QTNF5: (cell type enhanced, 1294949.9 Intensity)
- C5orf63: (group enriched, 74769.8 Intensity)
- C7orf25: (cell type enhanced, 7090134.1 Intensity)
- CABIN1: (cell type enhanced, 852230.0 Intensity)
- CACNA2D2: (cell type enhanced, 39605634.6 Intensity)
- CALR: (cell type enhanced, 523681271.2 Intensity)
- CANX: (cell type enhanced, 618572049.1 Intensity)
- CAPN13: (cell type enriched, 389571.5 Intensity)
- CASR: (group enriched, 17808846.9 Intensity)
- CD200: (group enriched, 2205070.3 Intensity)
- CD63: (cell type enriched, 93823832.4 Intensity)
- CD99: (cell type enhanced, 2738372.7 Intensity)
- CDC50A: (cell type enhanced, 26922735.0 Intensity)
- CDC50B: (group enriched, 1909443.6 Intensity)
- CDCP1 (CUB domain containing protein 1): (group enriched, 5893345.4 Intensity)
- CEL: (group enriched, 4651720378.6 Intensity)
- CELA2A: (group enriched, 559476836.0 Intensity)
- CELA2B: (group enriched, 46056280.0 Intensity)
- CELA3A: (group enriched, 2034768959.2 Intensity)
- CELA3B (chymotrypsin like elastase 3B): (group enriched, 257875088.6 Intensity)
- CENPF: (group enriched, 225714.9 Intensity)
- CEP128: (cell type enhanced, 6322681.3 Intensity)
- CERCAM (cerebral endothelial cell adhesion molecule): (group enriched, 48280.6 Intensity)
- CFAP99: (cell type enhanced, 43872890.5 Intensity)
- CFTR: (group enriched, 8792519.0 Intensity)
- CHD7: (cell type enhanced, 91750.6 Intensity)
- CHD9: (group enriched, 2385760.4 Intensity)
- CHGA: (cell type enhanced, 12091151.9 Intensity)
- CHGB: (group enriched, 4862760.0 Intensity)
- CHID1: (group enriched, 101329850.5 Intensity)
- CHPF: (cell type enhanced, 1365691.6 Intensity)
- CHRM3: (group enriched, 114178.8 Intensity)
- CHST12 (carbohydrate sulfotransferase 12): (cell type enhanced, 124950.4 Intensity)
- CHST2: (group enriched, 7190118.5 Intensity)
- CHST3: (cell type enriched, 5717184.9 Intensity)
- CHST9 (carbohydrate sulfotransferase 9): (group enriched, 457456.6 Intensity)
- CISD2: (cell type enhanced, 93985558.3 Intensity)
- CLEC16A: (group enriched, 2636942.6 Intensity)
- CLGN: (group enriched, 16216763.9 Intensity)
- CLN5: (cell type enhanced, 1560539.9 Intensity)
- CLPS: (group enriched, 241059770.4 Intensity)
- CMA1: (cell type enhanced, 35580618.7 Intensity)
- CNPY2 (canopy FGF signaling regulator 2): (cell type enhanced, 42630426.2 Intensity)
- COL15A1: (group enriched, 30724843.4 Intensity)
- COL4A6: (cell type enhanced, 4594926.8 Intensity)
- COQ8B: (cell type enhanced, 1660221.7 Intensity)
- CPA1: (group enriched, 5488393373.8 Intensity)
- CPA2: (group enriched, 1128800192.8 Intensity)
- CPA3: (group enriched, 40839914.6 Intensity)
- CPB1: (group enriched, 5427852404.5 Intensity)
- CPD: (group enriched, 79762368.7 Intensity)
- CPE: (cell type enriched, 247608343.8 Intensity)
- CRELD2: (group enriched, 7982943.0 Intensity)
- CRH: (group enriched, 105562.9 Intensity)
- CRP: (group enriched, 390675.6 Intensity)
- CRYBA2: (cell type enriched, 1472324.1 Intensity)
- CSF3R: (cell type enriched, 1983045.1 Intensity)
- CTRB1: (group enriched, 10196256.9 Intensity)
- CTRB2: (group enriched, 149527069.3 Intensity)
- CTRC: (group enriched, 1654261314.0 Intensity)
- CTRL: (group enriched, 201538113.5 Intensity)
- CTU1: (cell type enhanced, 129395.8 Intensity)
- CUZD1: (group enriched, 11911982.9 Intensity)
- CXorf65: (cell type enriched, 6510.3 Intensity)
- CYB561: (group enriched, 5360309.6 Intensity)
- CYP2U1: (cell type enriched, 5239231.0 Intensity)
- DCAF16: (group enriched, 260935.2 Intensity)
- DCBLD1: (group enriched, 88195.3 Intensity)
- DDOST (dolichyl-diphosphooligosaccharide--protein glycosyltransferase non-catalytic subunit): (group enriched, 669067651.6 Intensity)
- DDX19B: (cell type enhanced, 755692.6 Intensity)
- DGCR2: (cell type enhanced, 385907.7 Intensity)
- DIS3L (DIS3 like exosome 3'-5' exoribonuclease): (cell type enriched, 10148869.4 Intensity)
- DLK1: (cell type enriched, 25929.5 Intensity)
- DNAJB11: (cell type enhanced, 46931630.3 Intensity)
- DNAJB12: (cell type enhanced, 21987181.4 Intensity)
- DNAJB9: (group enriched, 219362.1 Intensity)
- DNAJC10: (cell type enhanced, 35495818.3 Intensity)
- DNAJC3: (group enriched, 66083364.2 Intensity)
- DNASE1: (group enriched, 759318.2 Intensity)
- DPAGT1: (group enriched, 2318205.6 Intensity)
- DPEP1: (group enriched, 182542913.7 Intensity)
- DPH5: (cell type enhanced, 3409279.3 Intensity)
- DPP7: (cell type enhanced, 70522614.0 Intensity)
- DPT: (group enriched, 251380615.9 Intensity)
- DTD2: (group enriched, 1365790.7 Intensity)
- DTX3 (deltex E3 ubiquitin ligase 3): (group enriched, 547426.9 Intensity)
- DUSP16: (group enriched, 1519922.7 Intensity)
- DXO: (group enriched, 250217.1 Intensity)
- ECE1: (group enriched, 11144023.5 Intensity)
- ECSCR: (cell type enriched, 135931.4 Intensity)
- EDARADD (EDAR associated via death domain): (group enriched, 105310.5 Intensity)
- EDEM1: (group enriched, 106644.7 Intensity)
- EDIL3 (EGF like and discoidin domains 3): (cell type enhanced, 10133927.7 Intensity)
- EEF1G: (cell type enhanced, 632484608.9 Intensity)
- EFCAB14: (group enriched, 2326821.2 Intensity)
- EFCAB3: (cell type enriched, 157682.1 Intensity)
- EFNB1: (group enriched, 1158977.6 Intensity)
- ELAPOR1: (group enriched, 90205519.2 Intensity)
- EMB: (group enriched, 508808.9 Intensity)
- EMC1: (cell type enhanced, 82885974.2 Intensity)
- EMC10: (group enriched, 1102463.3 Intensity)
- ENPP1: (group enriched, 34741634.2 Intensity)
- ENPP2: (cell type enriched, 10314842.6 Intensity)
- ENPP4: (cell type enhanced, 14061879.0 Intensity)
- ENPP5: (cell type enhanced, 2079125.8 Intensity)
- ENTPD3: (group enriched, 5425609.1 Intensity)
- ENTPD4: (cell type enhanced, 2468832.0 Intensity)
- ENTPD7 (ectonucleoside triphosphate diphosphohydrolase 7): (group enriched, 537081.5 Intensity)
- EPCAM: (cell type enhanced, 17777937.1 Intensity)
- EPHX1: (cell type enhanced, 1616405032.6 Intensity)
- ERAL1: (cell type enhanced, 1138598.8 Intensity)
- ERCC5: (cell type enhanced, 2918153.6 Intensity)
- ERLEC1: (group enriched, 54455561.2 Intensity)
- ERN1: (group enriched, 22546.9 Intensity)
- ERO1B: (group enriched, 274600071.9 Intensity)
- ERP27 (endoplasmic reticulum protein 27): (group enriched, 208453612.3 Intensity)
- ERP29: (cell type enhanced, 380405081.4 Intensity)
- ERP44: (cell type enhanced, 211692052.8 Intensity)
- EVA1A: (cell type enhanced, 19250036.8 Intensity)
- EVI5: (cell type enhanced, 4926183.5 Intensity)
- EXOSC8: (cell type enhanced, 10067868.2 Intensity)
- FAAH: (cell type enhanced, 51609559.4 Intensity)
- FAAH2: (group enriched, 169231.2 Intensity)
- FAM174A: (cell type enhanced, 4119416.1 Intensity)
- FAM186A: (cell type enriched, 1158096.7 Intensity)
- FAM20B: (cell type enhanced, 4566924.1 Intensity)
- FAM3A: (cell type enhanced, 719202.9 Intensity)
- FAM3B: (group enriched, 991258.7 Intensity)
- FAM3C: (group enriched, 27761592.8 Intensity)
- FAP: (cell type enriched, 61013070.6 Intensity)
- FCER1G: (group enriched, 5287936.4 Intensity)
- FCHSD1: (group enriched, 37756681.3 Intensity)
- FGL1: (cell type enhanced, 1926565.2 Intensity)
- FICD: (group enriched, 1592909.1 Intensity)
- FKBP11: (group enriched, 274115363.0 Intensity)
- FKBP2: (cell type enhanced, 181225548.4 Intensity)
- FKTN: (group enriched, 225694.0 Intensity)
- FLRT2: (cell type enhanced, 774952.5 Intensity)
- FNDC3A: (cell type enhanced, 10034722.5 Intensity)
- FNDC3B: (group enriched, 3391576.2 Intensity)
- FSTL4: (group enriched, 177669.6 Intensity)
- FUCA1: (cell type enhanced, 34370732.1 Intensity)
- FUCA2: (cell type enhanced, 8738910.3 Intensity)
- FUNDC1: (cell type enhanced, 731347.4 Intensity)
- FURIN (furin, paired basic amino acid cleaving enzyme): (cell type enriched, 63026.5 Intensity)
- FUT1: (group enriched, 1159215.7 Intensity)
- G6PC2: (cell type enriched, 935301.8 Intensity)
- G6PC3: (cell type enhanced, 136421.1 Intensity)
- GAA: (cell type enhanced, 59317097.5 Intensity)
- GAL: (cell type enriched, 184242.5 Intensity)
- GALNS: (cell type enhanced, 5519956.0 Intensity)
- GALNT1: (group enriched, 19613120.1 Intensity)
- GALNT14: (cell type enhanced, 1690398.1 Intensity)
- GALNT2: (cell type enhanced, 77301840.9 Intensity)
- GARRE1: (cell type enriched, 261900.1 Intensity)
- GATM: (group enriched, 3262723239.4 Intensity)
- GBA1: (cell type enhanced, 112637128.7 Intensity)
- GCAT: (cell type enhanced, 18686701.5 Intensity)
- GCG: (cell type enriched, 66476161.9 Intensity)
- GCH1: (cell type enhanced, 102908.8 Intensity)
- GCNT1: (group enriched, 212091.5 Intensity)
- GCNT4: (group enriched, 209712.3 Intensity)
- GFOD1: (group enriched, 14541565.8 Intensity)
- GGT7: (cell type enhanced, 8806149.0 Intensity)
- GH1: (group enriched, 1579829.0 Intensity)
- GHRL: (cell type enriched, 6215740.6 Intensity)
- GID4 (GID complex subunit 4 homolog): (group enriched, 154050.4 Intensity)
- GIPC3: (cell type enhanced, 2380088.4 Intensity)
- GLB1L: (group enriched, 220290.0 Intensity)
- GLT8D2: (cell type enriched, 411179.7 Intensity)
- GMPPA: (group enriched, 119143656.3 Intensity)
- GMPPB (GDP-mannose pyrophosphorylase B): (cell type enhanced, 57055111.6 Intensity)
- GNAS: (cell type enriched, 762919.0 Intensity)
- GNG4: (cell type enriched, 1201.5 Intensity)
- GNMT: (group enriched, 50853498.0 Intensity)
- GNPNAT1: (group enriched, 6982993.2 Intensity)
- GNPTAB: (cell type enhanced, 108333.7 Intensity)
- GOT1L1: (cell type enriched, 262443.8 Intensity)
- GP2: (group enriched, 124402579.4 Intensity)
- GPD2 (glycerol-3-phosphate dehydrogenase 2): (cell type enhanced, 449448986.8 Intensity)
- GPHA2: (group enriched, 639782.8 Intensity)
- GPR107 (G protein-coupled receptor 107): (cell type enhanced, 16630287.6 Intensity)
- GPR108 (G protein-coupled receptor 108): (group enriched, 8662048.7 Intensity)
- GPR180: (cell type enhanced, 1276742.9 Intensity)
- GPX8: (cell type enhanced, 1614599.3 Intensity)
- GRB10: (group enriched, 9013765.8 Intensity)
- GRP: (cell type enriched, 29934.7 Intensity)
- H1-2: (cell type enriched, 875785.7 Intensity)
- HAPLN4: (group enriched, 6280949.6 Intensity)
- HBG1: (cell type enhanced, 45253606.2 Intensity)
- HBG2: (group enriched, 201450230.6 Intensity)
- HELZ: (cell type enriched, 3640400.2 Intensity)
- HERC1 (HECT and RLD domain containing E3 ubiquitin protein ligase family member 1): (cell type enhanced, 6763980.5 Intensity)
- HM13: (group enriched, 31865861.3 Intensity)
- HMGCR: (cell type enhanced, 3121211.1 Intensity)
- HPN: (cell type enhanced, 47634.7 Intensity)
- HPS4: (cell type enhanced, 287099.5 Intensity)
- HS2ST1: (cell type enhanced, 4853977.4 Intensity)
- HS6ST1 (heparan sulfate 6-O-sulfotransferase 1): (cell type enhanced, 1134649.3 Intensity)
- HSPA13 (heat shock protein family A (Hsp70) member 13): (group enriched, 44062792.9 Intensity)
- HSPA5: (group enriched, 5287049905.1 Intensity)
- HYI: (cell type enhanced, 21974975.4 Intensity)
- HYOU1: (group enriched, 801106655.2 Intensity)
- ICMT: (cell type enhanced, 171473.0 Intensity)
- IER3IP1: (cell type enhanced, 3655241.6 Intensity)
- IFRD1: (cell type enhanced, 173650.8 Intensity)
- IGF1R: (cell type enhanced, 673759.3 Intensity)
- IGFBPL1: (cell type enriched, 70224.0 Intensity)
- IGHE: (cell type enriched, 273319.7 Intensity)
- IGSF1: (group enriched, 1439373.3 Intensity)
- IL33R: (cell type enriched, 9946.1 Intensity)
- IMMP2L: (cell type enriched, 3977688.1 Intensity)
- IMPA2: (cell type enhanced, 208680253.7 Intensity)
- INS-IGF2: (group enriched, 22173801.8 Intensity)
- INSL3: (cell type enriched, 21666.5 Intensity)
- ITFG1: (cell type enhanced, 14255123.3 Intensity)
- ITGA5: (cell type enhanced, 3823611.5 Intensity)
- JAKMIP1: (group enriched, 3988988.2 Intensity)
- KAT6B: (group enriched, 106519.4 Intensity)
- KAZALD1: (cell type enriched, 34555.1 Intensity)
- KCNC2: (cell type enriched, 16746765.6 Intensity)
- KCNH2: (cell type enriched, 179715.7 Intensity)
- KCNJ10: (group enriched, 1758395.6 Intensity)
- KCNJ5: (group enriched, 1213772.4 Intensity)
- KCNK16: (cell type enriched, 772561.0 Intensity)
- KCNK17: (cell type enriched, 510197.1 Intensity)
- KCTD10: (group enriched, 125488.5 Intensity)
- KCTD14 (potassium channel tetramerization domain containing 14): (group enriched, 27841225.2 Intensity)
- KCTD15: (group enriched, 739536.3 Intensity)
- KDELR2: (group enriched, 3297495.6 Intensity)
- KDM5B: (cell type enhanced, 1811043.5 Intensity)
- KDR: (group enriched, 489654.2 Intensity)
- KIAA0319: (group enriched, 499131.7 Intensity)
- KIRREL2: (group enriched, 168831.7 Intensity)
- KLK1: (group enriched, 18738533.1 Intensity)
- KRT37: (cell type enriched, 40796.3 Intensity)
- KSR2: (cell type enhanced, 3454792.2 Intensity)
- LAMC3: (cell type enhanced, 6745382.8 Intensity)
- LARGE2 (LARGE xylosyl- and glucuronyltransferase 2): (cell type enhanced, 201290.8 Intensity)
- LGALS2: (group enriched, 24500928.4 Intensity)
- LIPA: (group enriched, 8610293.6 Intensity)
- LMAN1: (cell type enhanced, 415595797.2 Intensity)
- LMAN2: (cell type enhanced, 213386841.6 Intensity)
- LMF1: (group enriched, 14718342.2 Intensity)
- LMF2: (group enriched, 15207584.2 Intensity)
- LOXL4 (lysyl oxidase like 4): (cell type enriched, 1548687.9 Intensity)
- LRFN2 (leucine rich repeat and fibronectin type III domain containing 2): (group enriched, 445307.0 Intensity)
- LRP11: (cell type enhanced, 1252923.6 Intensity)
- LRP5: (cell type enhanced, 1246618.7 Intensity)
- LRP6: (group enriched, 66242.2 Intensity)
- LRRC24: (group enriched, 6118.2 Intensity)
- LRRC31: (cell type enriched, 779510.7 Intensity)
- LRRC59: (group enriched, 146509810.2 Intensity)
- LRRC8A: (group enriched, 13438792.2 Intensity)
- LTBP3: (group enriched, 41928.4 Intensity)
- LVRN: (cell type enriched, 10293.6 Intensity)
- LYVE1: (group enriched, 232483.1 Intensity)
- MAFA: (cell type enriched, 5858.8 Intensity)
- MAGEA3: (cell type enriched, 5444.9 Intensity)
- MAN1A1: (cell type enhanced, 40007790.6 Intensity)
- MAN1A2: (group enriched, 8424849.8 Intensity)
- MAN2A1: (cell type enhanced, 25815270.3 Intensity)
- MANEAL: (group enriched, 889544.8 Intensity)
- MANF: (group enriched, 22924946.6 Intensity)
- MAP3K15: (group enriched, 59476.9 Intensity)
- MAP3K2: (cell type enhanced, 738324.0 Intensity)
- MAPK6: (group enriched, 208583.8 Intensity)
- MARS2: (group enriched, 3364115.0 Intensity)
- MBD5: (group enriched, 260348.4 Intensity)
- MBTPS1 (membrane bound transcription factor peptidase, site 1): (group enriched, 343027.9 Intensity)
- MCFD2: (cell type enhanced, 21863048.5 Intensity)
- MCOLN3: (cell type enriched, 390022.4 Intensity)
- MED20: (cell type enhanced, 2120619.5 Intensity)
- METAP1D: (cell type enhanced, 54786.6 Intensity)
- METRN: (group enriched, 673496.8 Intensity)
- METTL5: (cell type enhanced, 295103.2 Intensity)
- MGAT2: (group enriched, 7729888.1 Intensity)
- MGAT4A: (cell type enhanced, 602344.6 Intensity)
- MGAT4B (alpha-1,3-mannosyl-glycoprotein 4-beta-N-acetylglucosaminyltransferase B): (cell type enriched, 4112961.4 Intensity)
- MIA3: (cell type enhanced, 85928350.6 Intensity)
- MINDY3: (cell type enhanced, 196601.3 Intensity)
- MKNK1 (MAPK interacting serine/threonine kinase 1): (group enriched, 9203865.7 Intensity)
- MLEC: (cell type enhanced, 143559626.2 Intensity)
- MLKL: (cell type enhanced, 1093275.0 Intensity)
- MLX: (group enriched, 588714.9 Intensity)
- MLXIPL: (group enriched, 688009.3 Intensity)
- MMP2: (cell type enhanced, 796558.8 Intensity)
- MMRN1: (cell type enhanced, 5224629.4 Intensity)
- MNX1: (cell type enriched, 173483.9 Intensity)
- MOGS: (cell type enhanced, 540829387.2 Intensity)
- MRPL18: (cell type enhanced, 2749737.1 Intensity)
- MRPL30: (group enriched, 360867.8 Intensity)
- MRPL57: (group enriched, 232275.0 Intensity)
- MSI1: (group enriched, 30580.6 Intensity)
- MTERF1: (cell type enhanced, 353198.7 Intensity)
- MTHFD2: (group enriched, 5827046.4 Intensity)
- MYDGF: (cell type enhanced, 58863992.9 Intensity)
- NAAA: (cell type enhanced, 9183709.2 Intensity)
- NAALAD2: (group enriched, 92349.5 Intensity)
- NAB2: (cell type enhanced, 3131852.4 Intensity)
- NANOS1: (group enriched, 552150.8 Intensity)

Gene class: Elevated expression in Pancreatic islets (cell type (protein))
